BRD4 (bromodomain containing 4) (part 17 of 18)
Homo sapiens, GTRD 20.06

Method: at least one ChIP-seq meta-cluster of the factor in the promoter, -1000 to +100 bp from the transcription start site

Bound genes, continued:
PNPLA6, CD101, MAT2B, FAT1, AC005324.5, ENSG00000226523, FXYD7, ENSG00000257408, MAPK8IP2, CAMSAP1, LY6K, LOXL4, ENSG00000272346, BDKRB2, PADI4, TGS1, ZFP36L1, RSPH4A, MIS12, LINC02723, HMGN1P8, ENSG00000231100, LINC02273, UBE2L6, RNA5SP221,
LASP1, TUBA4B, ARSL, AC116366.1, AC137579.1, RN7SKP116, LYZL2, AP000593.3, SLC16A14P1, AC009303.3, NCAPH2, LINC02174, JCAD, C10orf62, CEP44, NOP58, SLC25A14, CYP2A6, GPRC5D, AP003973.2, ENSG00000231187, ENSG00000279562, ENSG00000273637, SUPT7L, REEP3,
MSN, GARS1, AL358933.1, ENSG00000260159, LTAP1, ENSG00000267261, AL162431.1, SREBF2, RNU4-83P, SAMD14, FOXRED1, RN7SL167P, MIR4430, PTBP3, WIPI1, AC034226.1, FLJ42393, PCDHB8, AC008601.1, ARMC10, RPL21P2, AQP7, CYP27C1, ENSG00000244361, ENSG00000259060,
ENSG00000223672, H3C7, MIR153-1, LOC100533852, HS3ST4, ENSG00000279598, ENSG00000258256, AQP6, SGMS2, ENSG00000283294, AC009522.1, RN7SL510P, METTL3, SSX5, AC010157.1, AEBP1, FAM9C, EGR4, STON1, PTCSC2, CDC25B, AC063944.3, ENSG00000258282, AC023347.1, FCGRT,
ENSG00000223375, LSG1, H1-2, OST4, MYCNOS, KCNH6, ENSG00000237389, AL021920.1, ENSG00000258599, TNRC6A, ENSG00000250200, AF131215.7, AC063979.2, PLCXD3, RNU6-717P, BHLHA9, NAV2-AS3, DCAF13, AL390728.6, ENSG00000273595, MAP3K14, TSHZ3, FBXO47, SPMAP2, ABI3,
ENO1P3, ENSG00000259650, PPP1R27, CPA6, LOC124900181, RNU6-1306P, DQX1, RPL18AP10, EEF1A1P20, PGAM1P3, ENSG00000243388, ALDH1A3, RNU6-7, PLXNA1, LINC01919, RNU6-1294P, TMEM200C, ENSG00000258802, ENSG00000258117, ENSG00000258537, AL122010.1, PCMTD2, LILRA1, LOC107984784, ENSG00000234388,
ENSG00000263300, SCARNA17, YAE1-DT, CTBP1-AS, H4C7, ENSG00000227440, DRC2, RPL8P5, GBA1, SMC4P1, IFITM1, EIF3K, A1BG, WFDC10B, STX3, ENSG00000278861, AC016746.1, ENSG00000279448, IGLVV-66, RPN1, RHOD, ASAP2, CPB1, UBE4B, POFUT2,
UNC13C, RNU7-140P, ENSG00000277509, AC010834.1, ESRRB, DCHS2, PHB1P5, RN7SL126P, ENSG00000258384, MIR588, ENSG00000234922, ENSG00000257376, CSNK2A1, ZNF850-DT, ENSG00000270614, RNU6-841P, AL606468.1, MLLT3, AC243960.3, DDB2, ENSG00000234773, MAP1LC3C, AL138820.1, ENSG00000279835, DYRK1B,
ENSG00000279605, ENSG00000229007, AP001007.2, FAM171A1, FHIP2B, SNTB2, SLC7A11-AS1, NELFE, RPS15AP26, ARL5B, FAM27C, ENSG00000263096, FGFR2, GNPTAB, CLIC5, ENSG00000229431, MANSC1, SLEAR, RNU4-43P, ZNF134, U62631.1, AC010761.1, AC073896.5, RUVBL1-AS1, KIR2DL4,
ACTG1P21, ESRRA, MEI1, ENSG00000276685, ADGRE3, RIMS1, RPLP0, RTEL1-TNFRSF6B, MRPL23, MINPP1, NTAN1, CSMD2, ARID1A, NREPP2, ENSG00000215477, LOC124906195, ENSG00000230913, MCCD1, LOC124905150, ENSG00000255958, ITM2BP1, F11-AS1, ENSG00000255875, TMCO1, AC022447.3,
MPV17L2, TCTN3, ASIC3, ENSG00000264527, DEK, CCR7, MIR6085, AC005162.2, RAP1GDS1, LOC101060000, AC090503.1, CMC1P2, ZNF491, AC027237.4, AL157688.1, SGSM2, ENSG00000235494, ENSG00000244480, GTF2A1-AS1, SNORA74C-1, FTLP20, BMS1, FAM131C2P, ENSG00000283321, DRD5,
ENSG00000270799, ENSG00000279031, CXCL11, RPL30P12, MRGPRG-AS1, PRSS57, ENSG00000279204, AC072062.1, ENSG00000235497, SNORD28B, MDH2, TTC14-DT, ZBTB44-DT, PSMC2, SALL1, ENSG00000236269, PAH, LINC02848, CLDND1-AS1, TBX19, GALC, LOC101927879, AC006487.2, ADGRG4, GAPDHP57,
CTSW, CACNA1H, ENSG00000250815, RBP2, MORC1, LOC101928965, PIAS1, ADAM12, SEC31B, PRTG, CTB-1I21.1, AL136141.1, C9orf43, TMEM191C, ENSG00000280057, LNCSRLR, RNY4P25, AC022929.2, EDC3, PRKACA, ENSG00000271064, C11orf71, S100A13, CSTBP1, BET1,
AC093916.1, ENSG00000228453, AL355596.1, MIR221, ANGPTL7, AL590787.1, LOC124905170, ENSG00000211491, ENSG00000255432, AP003064.2, LOC124900564, ENSG00000269139, TMEM138, TMEM63A, RIPOR3-AS1, ENSG00000270255, ABHD14A-ACY1, BABAM2, ENSG00000257570, RN7SKP143, LOC124900204, AC078777.1, AC068700.1, MIR4464, RNU6-83P,
RPS14P1, RNU6-1181P, ENSG00000227205, INSIG1, SYNRG, SSTR2, ENSG00000275585, PTAFR, TBCEL, LINC01108, RPL31P21, AP005436.2, TEDC1, SNORD37, CYP2D6, ABCB10P4, RNU6-272P, RPS13P2, GFM1, ENSG00000254170, SCN4B, CATSPERT, SMIM26, GJA4, ARHGEF16,
HOMEZ, CLDN4, AL731577.2, AC008429.3, TAB3, WDR19, AC127521.1, LINC02719, AC134349.1, ENSG00000279937, ENSG00000238173, RAB21, ENSG00000259405, TMEM179, VPS16, AL357314.1, NIT2, PPP6R2, LINC01101, AC092673.1, LINC01925, LINC00921, VAV2, CD3E, RPF1,
ENSG00000267082, HERC6, ENSG00000258692, ENSG00000248766, RNU6-984P, SPAG16, ENSG00000227382, ENSG00000255669, SLC25A13, EPHX4, RN7SL832P, OR9Q2, DHX16, METRN, PPP1R3B-AS1, STAU1, LDC1P, LOC101928516, NFIX, RNA5SP237, C16orf46-AS1, ENSG00000250672, STK32A, DDX3X, MS4A2,
PCDHB17P, ENSG00000283381, PTGR2, RPL31P60, IL16, ZNF358, LOC652549, ENSG00000234502, HSD17B6, RPS10P8, TEN1, AC007991.3, AL442067.1, GMPPB, RNU6-519P, RPPH1, FPR3, DNAH14, GS1-278J22.2, AL161431.1, ENSG00000255790, ENSG00000226068, RRAGA, FAS, SPANXA2,
RNU4-1, MIR892A, ENSG00000232350, ENSG00000224188, HADHB, AC004584.3, FA2H, ENSG00000233529, LINC02626, AC107909.1, PBX1-AS1, SFTA2, AC010913.1, SNORD88A, ENSG00000267220, ENSG00000175604, ENSG00000262623, PLET1, LOC124907760, ZNF469, AL158834.2, CTBP2P7, RN7SL708P, RN7SKP175, ENSG00000214743,
RNU7-111P, GAPDHP34, TENM2, AL589863.1, IFITM2, CCER1, RBP5, EVI5L, RN7SKP17, GIT2, ENSG00000234688, ENSG00000225787, CASC11, KREMEN2, CST2, ENSG00000235159, RSRP1, TMTC4, REXO5, AP002433.1, AC010731.2, AL022313.3, ENSG00000271290, RNU6-317P, MRLN,
AL031772.1, ENSG00000250853, ENSG00000276362, MT-TS1, PER1, ZNG1B, RIT1, GRINA, SMAD6, USP15, TOB2, AC012456.2, TAX1BP1, PPARG, AC093627.7, MIR216A, AVPR1B-DT, TYROBP, DNAJC17, MSRA, ZNF572, PGAM5, COX7CP3, SLC10A5, Z82196.1,
ATRAID, ENSG00000229836, ADIPOQ, ENSG00000271251, ENSG00000219491, TRAM2, MYOM3, MIR591, ENSG00000274346, ENSG00000224412, PAWR, AMOT, ZNF718, ENSG00000236848, IL36R, ENSG00000271874, ENSG00000230477, IFT70A, ENSG00000214853, RN7SL513P, AC018761.2, ENSG00000282988, KCNK13, SNORD115-36, C19orf33,
NR2F6, CCDC185, LINC02015, AC138466.1, NEDD1, CIMAP1D, NAPSA, SIT1, NR1I2, HLCS-AS1, NXPE2, OTUD6B-AS1, EIF2AK1P1, AC027779.1, AC012184.1, LOC124904890, AP000426.1, AL592164.1, CHN2, SERPINB10, ENSG00000253434, ENSG00000262304, RPL36AP34, AC007463.1, ENSG00000277112,
LOC124902847, NAT16, AC087318.1, HIF1AP1, ZNF283, TONSL, AL359921.1, RFPL4AP4, PPM1L, TFEB, KLK12, YTHDF1, ARPP21-AS1, AC012645.4, ENSG00000258485, ENSG00000277099, BICRA-AS2, ENSG00000279022, DPEP3, ENSG00000279441, IDO1, RNVU1-7, PRAMEF20, CRKL, ANXA13,
ENSG00000234695, CFAP91, ENSG00000258538, VESTAR, SNRPB2, STIM2-AS1, AC026191.1, MTND1P2, GDPD5, KRT39, NUP58, ENSG00000213560, KIFC3, BLACE, SLC35E4, ENSG00000279799, POM121L3P, NRSN1, ENSG00000248374, AC004477.3, ZNF480, ACOT9, AC006441.1, ENSG00000270324, LOC124904553,
ENSG00000253567, LOC101927687, UGGT1, ENSG00000276919, ENSG00000228108, MORC2, ENSG00000234983, ENSG00000272884, ENSG00000231712, ADH5P3, TBL1Y, RPSA, SNORA57, SLC16A6, TAC3, PRPF8, RNU6-273P, TRAJ44, PRDM2, KCNA10, AL513324.1, OR5BS1, ENSG00000225806, MIR4646, AC020663.2,
AC007906.1, EGFLAM-AS4, ALDH6A1, TPP2, STYXL2, CAP1, ARHGAP33, ENSG00000205596, AC112503.1, ENSG00000216316, ENSG00000260275, WDR87BP, GIN1, OBP2B, KIF11, ENSG00000279431, MS4A15, AC106789.1, NCMAP, EVI5, ENSG00000223653, SIRT6, AC092325.1, ENSG00000256852, AIFM2,
TM9SF2, CUTALP, RN7SL752P, VPS39, TRPM4, ELF1, AC108747.1, PRSS22, AC012038.2, PIH1D1, RN7SL239P, ENSG00000237361, CCDC6, RNU6-1177P, ENSG00000255315, ARL14, TRMT10A, CNTF, AC021491.1, FRG2MP, ERGIC2, RUBCNL, OR2P1P, TRIM15, DSCR10,
PTPRO, CCDC152, LOC107986749, RN7SKP110, LINC00570, ENSG00000236262, ENSG00000262730, ENSG00000230295, AC011507.1, TAF4B, TCP11X3P, ENSG00000229457, OR3B1P, HNRNPKP2, DUSP12P1, INTS6P1, ENSG00000228352, DRD1, PPHLN1, REXO4, RN7SL635P, AL355773.1, ZCCHC13, LINC01460, BTBD6,
ENSG00000275131, ENSG00000226515, ENSG00000258565, RPL5P7, PRRT4, RNA5SP77, MIR1253, AP003419.2, ZNF778-DT, BANP, ICA1L, MIR4310, RPS21-DT, NPY6R, FSHR, RPSAP42, NSG1, AC006159.2, TCEAL9P1, LY75-CD302, OR1Q1, NSRP1, TBC1D10A, ENSG00000249116, RNU6-177P,
CSTF3, RNU6-781P, ENKD1, ENSG00000259349, RPL8P4, AGTR1, ENSG00000236710, LRRC36, ENSG00000270634, ATAT1, AC026780.1, NARS2, GRAP2, STAC, ENSG00000250629, LOC124904546, COCH, ENSG00000281969, KCMF1, AC009021.2, AC104996.1, ENSG00000226142, ENSG00000224331, AC090260.1, MIR212,
EGFLAM-AS1, TRBJ1-1, RNU5D-1, ACP7, KPNA1, LOC124901582, MIR15B, ANKRD13C-DT, RESF1, ENSG00000224187, AC136475.3, FOLR2, ENSG00000225209, AC079598.1, CYP4A22, RPL21P14, ENSG00000273331, TEKTIP1, RLF, LINC02722, AC040934.1, IARS2P1, PIK3C2G, ENSG00000254553, CDH6,
ADAD2, RPS2P53, FIGNL2-DT, GOLGA7B-DT, AC008115.3, RGS2, KLRC2, PI4K2A, ENSG00000229016, HSPB9, AC083880.1, ENSG00000235084, RASA2-IT1, HMGB3P31, LOC105370906, NPIPA6, LHX6, ELMO3, AC055716.3, AC008269.2, OGDH, ZMYND15, LOC124905951, SNORA79B, HDAC2,
H2BC5, ZNF487, YTHDF1P1, CERK, MIR3907, ENSG00000234355, RN7SL333P, WDR62, ENSG00000242073, ATG12, ENSG00000257289, NT5DC1, CDH3-AS1, RNU6-762P, RPS3P5, AC009041.1, MARK2, AC083906.3, ENSG00000278995, HMMR, ZSCAN12, ENSG00000267500, MIR4507, LYPD6B, RNU4-80P,
DSP-AS1, ALX4, RNU6-466P, IGHV4-39, FOXB1, CNRIP1, RPL10P9, RNU4-92P, C6orf120, AC022167.1, RPL31P13, EEF1AKMT3, ENSG00000223828, OARD1, AC109309.1, RNF227, AC020656.1, OR8F1P, PCNA, AL079343.1, SYT1, INAFM1, FLVCR1-DT, ENSG00000276019, ZBED5-AS1,
ENSG00000268153, VPS9D1, ENSG00000249287, NIPAL4, AC005104.1, LOC102723536, GDF7, RN7SL233P, ENSG00000244879, AC138207.1, CLPSL1, AL359922.2, ENSG00000241383, XKR8, FOXG1, AC026347.1, TEX264, AP1G2-AS1, ENSG00000225413, AC111182.1, RNA5SP356, ENSG00000247381, AC105339.3, AC105020.6, SCAF11,
ENSG00000268957, ENSG00000259747, ENSG00000279900, RNU6-982P, ENSG00000280099, TMEM91, MARK1, BIRC7, ENSG00000226703, MYO1B, ZNF277, DYNLL2-DT, MRPL19, TACC2, AL021807.1, SNX2, AC090503.2, ENSG00000226843, SPOCD1, ENSG00000259064, ZSCAN21, AC013436.1, LOC124900277, ENSG00000254765, ENSG00000222448,
SLC71A2, ATP5PFP2, ENSG00000228118, ADCY2, TDRKH, AC078909.1, LINC03062, MTND4P18, ENSG00000281369, RNU6-587P, TIGAR, RPL36AP45, GPR4, ENSG00000232618, AL591770.1, VRTN, LINC03019, IRX4, PCDHAC1, ENSG00000250411, ENSG00000271222, YARS2, AC032019.2, LINC01944, RNU6-553P,
STEEP1, LOC124909383, ENSG00000233270, SPTLC1, ENSG00000205682, TNFRSF1A, TRPV6, ENSG00000262678, ENSG00000283577, MRO, AC099314.1, KDM1A, ENSG00000256248, ENSG00000231434, GS1-204I12.4, CHAF1B, KCTD15, MTCO2P5, ENSG00000232915, EPRS1, MIR4444-2, ENSG00000278592, MRPS31P5, RAB4A, DENRP4,
ABCA8, ENSG00000250145, SCAT2, GJC3, OR14L1, AL117350.1, CCDC122, LAS1L, CACNG4, DDX50, MIR301A, ENSG00000279033, ENSG00000215288, SCPEP1, ENSG00000257951, IGLV5-45, RPL7A, SPATA13-AS1, ECSIT, FBXL19-AS1, CAMK4, RN7SL302P, RNASE1, GLIPR1, LYSMD4,
TMEM203, AC117500.3, AGK, MYCBP2-AS1, HDHD3, RRP7A, ENSG00000225632, HPAT5, ADAD1P2, LIMS2, SMIM32, IQCM, AC048382.1, WASH5P, ENSG00000283472, AC106795.5, ENSG00000234421, TBATA, AC104793.1, LINC02509, ZNF850, WRAP73, RASGRP2, GDPGP1, ENSG00000237687,
ZNF329, APC2, TRPC3, ENSG00000225779, ANTXRL, NXT1, AC091917.3, LINC02912, CCDC92B, ENSG00000256637, ANKRD49P2, OXA1L-DT, SNORA71D, MIR554, GASK1B, FDPS, AC104662.2, SLC25A45, ENSG00000265863, ENSG00000249600, LOC101930041, CHRNE, GGA2, H2BC10, ENSG00000249175,
POGLUT3, SYNPR-AS1, ENSG00000250271, AC109992.2, FZD8, ENSG00000279388, LCE1E, WASF3, U73169.1, LOC124903574, LINC02372, TCF7L1, IFT54, ENSG00000185960, RPL22P19, ENSG00000271494, EMC8, TRBV11-1, RPL32P27, AC012055.2, AC008438.2, INO80, AL161896.1, RNA5SP174, MIR3158-1,
ENSG00000267490, CPNE9, ZFP37, ARHGAP27, DOCK4-AS1, MECOM-AS1, ENSG00000213540, SLC25A21-AS1, CRYZL2P-SEC16B, ENSG00000271711, FAAP20, KRT8P39, IPO8, RNU6-793P, SLC39A6, ZNF20, ENSG00000258973, AP001099.1, LEKR1, RPL13AP13, ACMSD, NBPF9, MED17, PPP1R15B, AC009248.2,
MTATP8P1, PPM1F, AC011891.2, RNU6-1317P, HDX, FAM32A, POU2F3, FMO4, NPAS3, ALG12, ENSG00000267325, AL731684.1, GNL3LP1, ENSG00000224806, MIR494, ENSG00000269469, SCGB1A1, VPS51P18, AC079921.2, ENSG00000248568, ENSG00000264057, NUDT4, ENSG00000220583, TBC1D21, ENSG00000250357,
ENSG00000227417, ZBTB38, DDX49, SLC25A36P1, ZNF546, RNA5SP96, RNU1-52P, MIEF1, ENSG00000270764, NDUFV1, LINC02331, PATE2, POLA1, ENSG00000234121, PLPP6, ENSG00000232970, ELOA3D, RPS16P4, ENSG00000278678, LOC100422548, PARLP1, ENSG00000255267, FOXM1, LOC100420775, PRDX5,
MIR125B2, BMPER, FBXO16, AC009486.1, RPL10A, LINC01694, EML2-AS1, AC004817.3, RUFY4, TFAP2E-AS1, MAX-AS1, ENSG00000228709, FKBP10, ZNF629, SLC27A3, GRIK4, TCTA, ENSG00000249540, RN7SKP101, KCTD4, GABRE, ENSG00000236480, UST, ENSG00000262294, AC008780.1,
AC104151.1, RNU6-1336P, ENSG00000259723, RNU6-1215P, KCNK3, GRIN2D, TGM5, SQSTM1, RNU6-302P, AL132671.1, DNAAF9, CACYBPP3, UBALD1, AC005779.2, ACKR3, ZNF816, ANKRD13B, AL352977.2, ENSG00000215881, ENSG00000255144, SNORD114-29, ENSG00000265060, BPGM, AC087276.1, ENSG00000239112,
AP003354.2, ENSG00000171714, PRDM12, ENSG00000272154, ANK1, AC105094.2, RN7SL301P, ENSG00000253348, RPLP0P2, CLEC2B, SERPINB5, ENSG00000264216, LOC101929141, AL158152.2, IGHD1-20, RPL5P14, ENSG00000256904, ELOBP2, OR6D1P, DIXDC1, INKA1, LY6G5B, ENSG00000173810, TEX26-AS2, UBA52,
MIR6070, RPSAP18, TRIM72, P3R3URF-PIK3R3, ENSG00000230112, LYZL6, BTBD17, KRABD1, WDR89, ENSG00000273341, PCGF6, SIPA1L1-AS1, C11orf97, DUSP15, RPL21P65, ENSG00000254673, ZNF285DP, RNU6-886P, ENSG00000232117, CSNK2B, AP001198.2, OR1E3, ENSG00000257668, RN7SL338P, ENSG00000260521,
KRTAP8-1, ENSG00000279357, RNASE8, MTCO1P12, FBXL4, COXFA4P3, AC005082.1, ENSG00000230952, NENFP3, CDC42EP4, ENSG00000225176, CHCHD1, ENSG00000278215, LINGO4, AC007688.3, ENSG00000259700, ENSG00000264324, AC004584.1, AC009570.1, DAZAP2, AC019209.3, CRYBB2P1, ENSG00000225574, AC109460.1, BRIX1,
AC068792.1, LOC105369911, WDR27, GLIPR2, RPS4X, ARHGAP32, ENSG00000250362, CTTN, MTMR4, SPAG6, RPL23AP6, AC008569.1, ENSG00000259505, ZFP3-DT, AC008669.1, MIR4491, RNU6-196P, AL391834.2, TWNK, TRIDDENT, NAA11, RNF125, CAST, MTAPP2, TEX13C,
MAGEA11, SIGLECL1, DNAJB4, AP001180.2, ENSG00000257763, ENSG00000221990, ENSG00000235408, AC004832.5, ENSG00000272172, EEF2K, ASCL2, ENSG00000270441, NUDT18, ENSG00000258325, MIR4755, ENSG00000282865, TMEM131, FCF1P4, RNF183, AC084824.4, PCDH8, TIPE3, ENSG00000248275, ENSG00000232920, SNX13,
RSL1D1, NPDC1, ADAMTS12, GKN1, ZBTB8A, MINDY2-DT, AK9, RGS19, MIR5699, INPP5D, HECW1, MED24, ZNF880, PLD6, HOXA10-HOXA9, WDSUB1, PTPRJ, AL049794.2, ASPRV1, DDN-AS1, MIR125B1, ENSG00000226465, ENSG00000255933, ENSG00000241946, CREB3L1,
AL138478.1, LRCH1, STAT2, AC016877.3, STK10, RPL26P26, ENSG00000253617, MTCYBP42, IGLV4-69, ENSG00000279513, ENSG00000280304, TRAJ42, AP001107.2, PKP1, AC106730.1, ENSG00000271486, GTSF1L, TLN2-AS2, ENSG00000271741, AC135050.5, SERTAD3-AS1, TAAR4P, JPT2, RNU6-1285P, AL132796.2,
SLC25A1, PRCPP1, IKBIP, AL591895.1, MIR4252, SLC13A3, KPNA7, ENSG00000273812, ENSG00000259522, TCF4, MED27, ENSG00000243440, BBIP1, ENSG00000276991, USP27X, PM20D1, NME8, AP003119.1, SEPTIN9, MTND6P15, RNA5SP243, AC010105.1, RAET1E-AS1, RETN, ENSG00000255073,
AC027031.2, KIAA1191P2, ENSG00000274491, AC012355.1, ENSG00000265794, AC097478.3, TIMM17B, CCDC87, ENSG00000234937, IL2RG, CD300LG, BEND6, MIR517B, ATF5, ENSG00000233730, MAL2-AS1, ENSG00000224312, AC016526.4, MIR543, P2RX2, LURAP1L-AS1, PRSS55, IQSEC3, PARAIL, NFIL3,
AP000808.1, ENSG00000234743, RNU6-35P, STBD1, ZFP91, ALCAM, TMEM238L, TP53RK, RNASEH2B, AL049552.1, HERC5, ENSG00000133808, AL445423.1, ENSG00000219085, PRDM8, NUDT2, RN7SL494P, PCDH1, AC004832.4, ENSG00000169075, ENSG00000278963, ENSG00000231369, CACNA1G, AC003688.2, ENSG00000255141,
ENSG00000267422, AL592464.1, LOC105375115, MIR31, YBX3, SYK, ENSG00000265352, CFAP263, CYP4Z2P, ZNF772, LOC124900188, AC021613.1, AC103858.1, ENSG00000235042, MIR4639, TAF7L, RNU6-918P, ENSG00000276486, LINC02734, LINC01482, TLL2, ENSG00000253952, BAZ2A, AC093915.1, TIRAP,
AF131215.2, AC006538.1, RPL31P29, AC023128.1, LOC124904403, AC099786.1, ENSG00000255427, LINC01780, BASP1, ENSG00000261215, NRBF2, DEFB135, AK4P5, LINC02070, MIR4276, PAX3, ENSG00000249773, TRBV7-4, LINC00158, RNVU1-28, AL161757.3, ENSG00000267456, UBE2M, C3orf52, ENSG00000272145,
BIN2P2, TENM3, RPL7AP40, ENSG00000215447, AL162724.1, ATOSA, AMZ1, ACP5, C2CD4A, GARIN4, AL445123.1, PLCL1, ZXDA, RFPL1, SET, LIPT2, KRT82, RFXAP, FOXI3, RPL31P55, ENSG00000228966, ENSG00000174840, HSPA7, ENSG00000279040, ENSG00000242552,
MICAL2, PLXNB3, CAPN12, ENSG00000271002, TXNL4B, ENSG00000280443, RNU6-1096P, ODF4, LOC101929106, FOSL2, SPARCL1, HKDC1, TBX20, GDF5, HOXC13, ENSG00000255872, AC004233.2, AL136164.4, EML3, ENSG00000257896, ENSG00000267168, CLIP2, PVRIG, SUPT4H1, NKAIN3,
CSF1, AC091173.1, LINC01337, ENSG00000258690, ENSG00000213684, POT1, RAB35, TMEM176B, ENSG00000256237, CDK16, KRT8P19, ENSG00000248235, MYCBP, MIR6782, TMX2-CTNND1, ENSG00000258996, LOC100133252, EIF2AK3-AS1, GRAMD1C, ENSG00000257043, ENSG00000279879, ENSG00000260302, ENSG00000250458, LEMD1, IGHVII-65-1,
RASL12, AC068580.1, SNORA69, ZSCAN9, NACA2, PRR20G, BCHE, CDC6, LOC124900186, SDCBP2P1, ENSG00000279199, ENDOG, ENSG00000271333, MIR5687, AC009127.1, CARS1, ENSG00000250381, AC092849.2, MIR4435-2HG, AC007923.1, ENSG00000279971, ENSG00000173954, RN7SKP232, PRKAB1, AC099524.1,
TTC23L-AS1, OR5K2, ENSG00000213604, ENSG00000279693, MIR203B, EVA1CP6, LOC105374593, DGKE, ENSG00000254483, SLC10A7, ENSG00000231471, B9D2, GML, RN7SKP126, ENSG00000259258, Z82214.1, RPAP1, TNRC6B, ST7-AS1, LOC124906209, MIR130AHG, MEOX1, KDM7A, ENSG00000224555, GBX2-AS1,
ENSG00000229115, PHETA1, ADGRG1, SNRPB2P1, ENSG00000273485, MIR378G, ENSG00000278106, AGPAT3, DANT2, LINC02410, RNF146, SLC25A6P4, ENSG00000279906, ENSG00000279905, ENSG00000257065, AC100861.2, PHLDB2, LETM1P1, AKAP2, ZBTB20, ENSG00000250962, MAGI1, XRCC6P2, DEFB113, SNUPN,
LINC03189, ENSG00000249920, AC073429.2, MAPK1IP1L, ARGFX, EXOC4, FABP7, TRAV19, ENSG00000279422, ENSG00000280149, PRR5, ENSG00000254271, PPFIA1P1, IRS4, RNA5SP125, TMX1, ENSG00000282989, RNF20, ENSG00000219700, ARL9, AC018450.1, ENSG00000234558, MIR3941, RNU6-110P, OR1X5P,
SUMO2P16, ENSG00000279409, ADIG, EVX1, HMGB3P27, RPS2P20, TNNI1, ENSG00000213014, ENSG00000228551, CYMP-AS1, ENSG00000233966, DNM2, UNKL, PALS2, PDS5B, ENSG00000275906, INPP5K, ENSG00000214301, PABPC4L, SIAE, HYAL1, SNX2P2, ENSG00000266479, P2RX7, PGM2L1,
ENSG00000231364, SPRED2, DEPDC5, RNA5SP421, ZNF343, MANEALP1, SEPTIN7P9, ENSG00000256650, ENSG00000248799, MUS81, ZFP92, ENSG00000279940, IGLL1, AC008870.1, CTRL, MIR6080, NKAPP1, TAFAZZIN, ENSG00000233665, ENSG00000256861, LINC03235, AL590666.3, GPATCH4, ENSG00000255401, DCT,
AC027682.5, RPL15P11, ENSG00000260892, SCD, ENSG00000256917, AP000282.1, RNU6-1055P, ENSG00000280122, MIR600HG, NR2E1, ENSG00000236168, ESRP2, ENSG00000224719, MESD, NOC3L, ENSG00000159247, ENSG00000238259, MAFG-AS1, SCRN1, ENSG00000258668, MSX2, LCLAT1, RLIMP1, ENSG00000229384, BPIFB5P,
ENSG00000232739, RHBDL2, CD53, AC005394.1, UGT2A2, ENSG00000249808, WDR64, RTL8B, GNG3, ENSG00000225869, ENSG00000260909, KCNB1, ENSG00000214222, AC073657.1, EDRF1-DT, AC091078.2, RNU6-411P, IQGAP2-AS1, TBX15, ZNF512B, CDO1, NAMPTP1, RNU6-620P, FAM20A, IGLV8-61,
C1QTNF9B, ENSG00000235997, SH2D3C, SNORD67, AL355490.2, TRBV24OR9-2, SF3B4, WEE2-AS1, ENSG00000260103, ENSG00000273767, AC113418.1, MON1B, MAPT, RN7SL838P, MTATP6P1, ENSG00000232167, AL592494.2, RREB1, AL583722.1, BX539320.1, LOC100419775, PAICS, MIR7156, LOC105369736, ENSG00000251108,
VN1R93P, AC099518.6, CCDC9B, AL356441.1, REPS2, NINJ2, AP4E1, RN7SL761P, LOC101929073, SARDH, LOC105373346, ENSG00000228055, ENSG00000253144, AC005586.2, LOC105371090, LOC124900330, RPL3L, ENSG00000251151, DHFR2, Z97353.2, ENSG00000236382, ENSG00000226330, ENSG00000283623, ARAP1, NIF3L1,
ENSG00000269145, EHD4, IL20RA, ENSG00000230434, ENSG00000280200, TNFSF12, RNFT1, ZNF136, SPATA33, ENSG00000254680, LOC105378289, AC125494.3, ENAH, MDM4, OR7E59P, TMEM244, LRRC43, ENSG00000254114, FAM171B, MIR1228, IYD, AGR3, ENSG00000254610, ENSG00000258876, SMOC2,
AL034548.1, OR6C74, AC007952.6, AC009269.5, RNA5SP236, INO80C, N4BP2, AL583722.3, ENSG00000249056, PGLS-DT, LOC124903420, AL160408.3, LINC01145, HERC2P9, AGO3, IGF2BP2, ENSG00000281344, ENSG00000256927, Z97989.1, MGP, SNORA50D, ENSG00000271456, C5orf52, CHPT1, SLC25A43,
PPFIBP1, MIMT1, AL139246.4, RNA5SP394, AC126773.3, RPL13AP21, RPS10P20, ENSG00000226608, TIGD5, NICN1, TRDV3, AC116913.1, SOHLH1, EZH2, HEXIM1, LINC02328, MIR548AL, CCDC33-AS1, NAXD, Z83851.1, HHLA2, OR5B21, MIR3197, ENSG00000225938, RPL36A-HNRNPH2,
G6PC2, LZTS3, INPP1, RPL7P13, ATP13A5, ENSG00000213069, LMF2, SIRAL1, GCSH, CCL5-AS1, AC026458.2, ENSG00000281332, ENSG00000251489, TPST2P1, PLEKHA8, MIR6801, ENSG00000281359, ACAP3, LOC100129734, SIRT5, LOC105377155, ENSG00000256817, ST8SIA6-AS1, PCSK7, DEPDC1,
RNU6-199P, ANKRD19P, ENSG00000271888, HOXC-AS2, RN7SKP132, LNCMB1, HLA-H, ENSG00000213872, TMEM229B, SLC5A2, TRIM74, NES, ENSG00000280277, AC079171.1, PPP1R14B-AS1, AC011287.1, ELF2, ENSG00000276576, JPX, ARPC4-TTLL3, RBBP4, AC012501.2, TAF6, ENSG00000272694, ENSG00000116957,
UBXN7-AS1, RAX2, CALB2, MIR6833, UBB, ENSG00000274230, PIK3C2A, SIVA1, SNORD116-30, ENSG00000063587, KRT18P67, GPRASP3, ENSG00000279190, ENSG00000256035, HOXA5, DNAAF1, MDM2, RNY1P5, TSHB, ENSG00000225984, ENSG00000260051, ENSG00000279951, RN7SL51P, PEX6, AL356310.1,
RPL18P2, AP002856.2, GPR153, SCMH1, ENSG00000282996, PRR4, AP000254.2, ENSG00000214322, TNFRSF9, INSL3, AC007620.3, WFDC21P, AC005759.1, AC009054.2, ENSG00000257611, AC091153.2, RN7SL479P, AC100791.3, ENSG00000251171, DIO3, OR13C4, RNU2-10P, ENSG00000224761, ENSG00000271587, AC023481.1,
ENSG00000255899, TMEM139, EHHADH, RNY4P19, SIN3B, AC008736.2, ENSG00000238137, GLMN, LY6G6F-LY6G6D, ENSG00000235329, HMGB3P29, HSF5, KCNQ2, LDLRAD4, SLC6A12-AS1, OR10R3P, ARFGEF1-DT, ALOX12, LINC01249, FBXO45, ENSG00000233264, RNF149, RAB14, TRAJ48, RAB40A,
MIR1229, LOC105371335, AC061961.1, COQ8B, UBE2A, SLC39A14, IRAG2, FAM117A, IL22, ENSG00000234477, GPC5-AS1, MTND1P3, SLC6A14, AC008840.1, AF230666.2, ENSG00000283263, AC005520.5, SERP1, MTCO3P45, ENSG00000275419, ENSG00000243675, TAMM41, XDH, LOC124900183, B3GNT3,
TIPRL, MIR486-1, RN7SL644P, CDK12, PLCXD2, APOBEC3H, SCN9A, AL359771.1, RPS7P8, ENSG00000226117, ZNF319, ENSG00000248278, AL161785.2, GNAS, ENSG00000237138, ENSG00000280096, ENSG00000278941, RPL21P1, TRBV5-3, MIR4251, LINC02582, SP140L, MIR1910, ENSG00000276470, KIF17,
KLK5, ENSG00000224711, AL355075.4, ENSG00000237423, DAG1, PIEZO1P1, ENSG00000232046, BLVRA, FXYD1, ZHX2, DUX4L18, ENSG00000232320, ENSG00000230444, NR1D2, YPEL5, ENSG00000231395, SLC52A2, SNORD114-22, MARCHF11-AS1, MIR8083, RPL30P9, PDSS2, LINC02396, ENSG00000234896, AC008655.2,
PRR23A, ENSG00000223804, SARNP, SFTPD, LOC100533669, MAP6D1, SLC6A17-AS1, PLXNA2, MAP10, MAGEB2, LINC02268, LOC124900430, ENSG00000273721, LINC02347, RPL9P10, SAT1, GMNC, ENSG00000270891, AC093512.1, VWA5B1, AC010185.1, UBE2G1, CDC73, IGLV1-44, MIR4779,
AC009148.1, ENSG00000280068, TCEA2, CYTOR, MIR548Z, IGKV2D-40, NUSAP1, ENSG00000280734, PRR15L, HAGLR, EWSR1, RPL21P26, AC040174.1, LINC01291, WAS, AC022098.4, ANKRD30BL, SLAMF8, AL355870.1, SULT6B1, SPIN2A, NECAB3, PPAN, SAA2, ENSG00000227198,
ENSG00000224411, AC023632.5, SLC7A7, MATR3, LINC00641, ENSG00000273049, ENSG00000248336, AL049748.1, AC017006.1, ENSG00000258091, SH3BP5, TRMT61A, TSPAN11, RSPO4, SHPK, AL158071.4, RRM2B, ENSG00000233933, CENPT, SCYL3, ENSG00000256906, DNMT3B, LOC105377253, LOC124905092, ENSG00000229988,
RCN2, IGHV1-45, ENSG00000257336, MIR583, GADD45G, ENSG00000223951, CMAS, SLCO3A1, ACCSL, SFPQP1, ENSG00000228292, KLKP1, TARDBPP2, CHRNB1, LOC442427, ENSG00000254342, RPL37P13, RLN3, ENSG00000279243, ENSG00000246560, MED13, PRR14, ENSG00000278104, PTGER4, ENSG00000251062,
MIR4307HG, RN7SL788P, ZCCHC7, EMC1-AS1, ENSG00000234004, ENSG00000225138, MEAF6, SLC26A9, UBE2E3, RNU6-394P, ENSG00000270987, AL365181.4, LOC107985688, PPP3CB-AS1, ENSG00000256181, DENND2D, AC092813.2, CDPF1, TSPO, KLHDC1, ENSG00000257146, PPP1R3E, LINC00240, CCDC71L, AC099753.1,
LINC00052, LINC02213, ENSG00000280454, ENSG00000237786, AC009403.2, QRSL1P2, CXXC1P1, INHBA-AS1, ENSG00000176124, FAM217A, ENSG00000250315, MIR4285, AC091057.4, MIR548H2, YIF1B, TRIM58, AC012291.2, RN7SL497P, ENSG00000275942, RAD54B, SPOP, GNB5, AC007608.2, AL359258.2, MIR1302-4,
FBXL13, ENSG00000283310, RPL17P1, ENSG00000262962, ENSG00000255200, ABHD13, ABCB11, LHFPL1, RHPN1, RN7SL762P, RN7SL568P, HOXD12, ZNF500, MIRLET7A2, LOC100129949, ENSG00000272525, LINC02870, ENSG00000275372, ENSG00000249019, DUS2, GIMAP3P, ENSG00000246851, AL050402.1, AP005131.6, MIR3649,
TMEM248, AC018695.2, AL355297.3, ENSG00000187534, ENSG00000282206, TIMM22, ENSG00000263604, AC016737.1, ENSG00000255221, AC093904.1, KRT8P6, LINC01699, LOC100420872, PPP1R9A, ENSG00000181227, SNRNP48, ENSG00000279198, ENSG00000246100, KCNJ14, ENSG00000257476, HIST1H3B, KRT81, KCNJ16, AC016735.1, IRX4-DT,
SEPTIN10, ACTG1P22, CCDC28A-AS1, LBR, IGFBP7, CENPA, MGA, ENSG00000271430, CBLN2, AP003068.3, RPUSD4, RNF31, AKIRIN2, ZNF703, AC073862.1, MIR3910-2, SYT4, LRRC2-AS1, HYPK, GPCPD1, RN7SL700P, MIR4652, ENSG00000258230, OS9, ENSG00000275461,
AC245884.8, FLYWCH1-AS1, ENSG00000205716, OR4D9, ENSG00000214297, SLC7A5-AS1, ENSG00000283533, LONRF2, LRRC27, MIR548S, KLHL8, ENSG00000266155, FRG1HP, AC104002.3, CLTA, RNU6-434P, AL137779.1, FAM151B, SNORD114-28, ENSG00000249741, MIR3147HG, ENSG00000230535, RNASEH2C, ENSG00000216439, AL049812.2,
AC130456.5, WDR86-AS1, AP006437.1, UBE2F, MANSC4, VIL1, LITAF, EVC, ENSG00000229520, ENSG00000279084, ENSG00000226261, GRIA3, ENSG00000261863, MIR874, ENSG00000235297, ENSG00000269966, EBF2, RPS12P20, ENSG00000199831, BRD2, GSTA4, LINC01738, HNRNPA1P17, DFFA, ZNRF1,
AP1B1, APOOL, ATG14, LINC02375, AC009387.1, PPP3CA-DT, ZFHX4-AS1, NDUFAB1P1, ENSG00000248394, ENSG00000232727, RPL31P23, LOC100422263, LOC101929413, TMCO2, BEND7, MIR4294, PLAC9P1, KRTAP10-6, POPDC3, AC010487.3, AL513542.1, USP27X-DT, BX284656.2, MIR5683, PSMC2P1,
LINC03133, ESYT1, ENSG00000253258, AC007787.1, PPP2R5A, ENSG00000257060, ENSG00000198277, ENSG00000236763, UBR1, MIR1203, NAT14, TGM4, L2HGDH, ENSG00000265853, KRT6A, LOC124906379, TRAV30, DEFB131B, GCK, DNPEP, ANKHD1-EIF4EBP3, BTG2-DT, KRT37, GPBAR1, ENSG00000283366
